Organism: Homo sapiens
Source: Human Protein Atlas

Genes (14):
- MYOT (myotilin)
- SVIL (supervillin)
- TTN (titin)
- KY (kyphoscoliosis peptidase)
- MYL2 (myosin light chain 2)
- DES (desmin)
- CRYAB (crystallin alpha B)
- PYROXD1 (pyridine nucleotide-disulphide oxidoreductase domain 1)
- UNC45B (unc-45 myosin chaperone B)
- FLNC (filamin C)
- HSPB8 (heat shock protein family B (small) member 8)
- SELENON (selenoprotein N)
- LDB3 (LIM domain binding 3)
- BAG3 (BAG cochaperone 3)

Gene class: Myofibrillar myopathy
